# L-methionine cycle

Organism: Drosophila melanogaster
Source: Gene Ontology annotations
Aspect: biological process
Evidence codes: IBA biological aspect of ancestor; IDA direct assay; IEA electronic annotation; IMP mutant phenotype; ISS sequence or structural similarity; TAS traceable author statement

A cyclic series of interconversions involving S-adenosyl-L-homocysteine, L-homocysteine, L-methionine and S-adenosyl-L-methionine (SAM). Couples utilization of the methyl group of SAM with recycling of the homocysteinyl group and regeneration of L-methionine.

Genes annotated directly (14):
- Adi1 (Acireductone dioxygenase 1): involved in, IEA; IBA
- Ahcy (Adenosylhomocysteinase): involved in, IMP PMID:27313316; IDA PMID:40971386; IBA
- AhcyL1 (Adenosylhomocysteinase like 1): involved in, IMP PMID:27313316; IBA
- AhcyL2 (Adenosylhomocysteinase like 2): involved in, IBA
- Bhmt (Betaine-homocysteine S-methyltransferase): involved in, TAS PMID:37298625
- CG11134 (uncharacterized protein): involved in, IEA; ISS; IBA
- CG11334 (uncharacterized protein): involved in, ISS; IBA; IEA
- CG31115 (uncharacterized protein): involved in, IBA
- Dark (Death-associated APAF1-related killer): involved in, IMP PMID:24746817
- Enoph (Enolase-phosphatase): involved in, IEA; ISS; IBA
- Gnmt (Glycine N-methyltransferase): involved in, IMP PMID:24746817
- Mtap (Methylthioadenosine phosphorylase): involved in, ISS; IBA; IEA
- Sam-S (S-adenosylmethionine Synthetase): involved in, IMP PMID:35379840
- Sardh (Sarcosine dehydrogenase): involved in, IMP PMID:24746817

Identifier: GO:0033353
Synonyms: activated methyl cycle; S-adenosylmethionine cycle; SAM cycle
Parent terms: is a L-methionine metabolic process; is a modified amino acid metabolic process; is a purine ribonucleoside metabolic process; is a S-adenosylmethionine metabolic process; is a homocysteine metabolic process
